Organism: Mus musculus
Source: miEAA, NPInter mature

microRNAs (2):
- mmu-miR-1197-3p
- mmu-miR-665-3p

microRNA set: Gm20465
